Structure: bipolar neuron
Species: Danio rerio
Database: Alliance of Genome Resources curated wild-type expression
Description: A type of interneuron that has two neurites, usually an axon and a dendrite, extending from opposite poles of an ovoid cell body.
Identifier: ZFA:0009055
Synonyms: bipolar neurons
Parent terms: is a interneuron; part of retinal inner nuclear layer
Child terms with annotated genes: retinal bipolar neuron (33)
Aspect: zebrafish anatomy

Genes expressed here (6):
- myh10 (myosin, heavy chain 10, non-muscle): (Adult, immunohistochemistry) PMID:19137585
- dre-mir-183 (microRNA 183): (Larval:Protruding-mouth, RNA in situ) PMID:15919954; (Larval:Day 5, RNA in situ) PMID:15919954; 1 more
- ezh2 (enhancer of zeste 2 polycomb repressive complex 2 subunit): (Larval:Days 7-13, RNA in situ) PMID:28887218
- inaa (internexin neuronal intermediate filament protein, alpha a): (Adult, immunohistochemistry) PMID:30387501
- slc17a7a (solute carrier family 17 member 7a): (Larval:Day 4, RNA in situ) PMID:17196531
- dre-mir-96 (microRNA 96): (Larval:Day 5, RNA in situ) PMID:15919954

Further genes annotated to more specific terms (32):
- gnrhr4 (gonadotropin releasing hormone receptor 4)
- opn4.1 (opsin 4.1)
- dyrk1aa (dual-specificity tyrosine-(Y)-phosphorylation regulated kinase 1A, a)
- cadm1b (cell adhesion molecule 1b)
- opn4a (opsin 4a (melanopsin))
- vim (vimentin)
- opn4xb (opsin 4xb)
- isl1a (ISL LIM homeobox 1a)
- cadm1a (cell adhesion molecule 1a)
- neurod4 (neuronal differentiation 4)
- cadm3 (cell adhesion molecule 3)
- opn4xa (opsin 4xa)
- vsx1 (visual system homeobox 1 homolog, chx10-like)
- gjd2b (gap junction protein delta 2b)
- cadm2b (cell adhesion molecule 2b)
- opn8a (opsin 8, group member a)
- trpm1a (transient receptor potential cation channel, subfamily M, member 1a)
- vsx2 (visual system homeobox 2)
- prox1a (prospero homeobox 1a)
- celsr3 (cadherin, EGF LAG seven-pass G-type receptor 3)
- opn4b (opsin 4b)
- lzts2a (leucine zipper, putative tumor suppressor 2a)
- gjd2a
- prkcbb (protein kinase C, beta b)
- grm6a (glutamate metabotropic receptor 6a)
- gnao1b (G protein subunit alpha o1b)
- nup62l (nucleoporin 62 like)
- opn9 (opsin 9)
- grm6b (glutamate metabotropic receptor 6b)
- dyrk1ab (dual-specificity tyrosine-(Y)-phosphorylation regulated kinase 1A, b)
- lin7a (lin-7 cell polarity scaffold A)
- cadm4 (cell adhesion molecule 4)
